Regulator: Ehmt2 (euchromatic histone lysine N-methyltransferase 2)
Species: Mus musculus
Database: RegNetwork

Targets (12):
Ncoa3 Plod1 Grin2b Dnmt3l Ywhab H3f3a L3mbtl2 Dnmt3b Plod2 Tnfrsf1a Plod3 Dnmt3a
